# peptide cross-linking

Organism: Homo sapiens
Source: Harmonizome dataset GO Biological Process Annotations 2025
Set type: biological process
Association: gene-biological process associations from curated gene annotations
Measurement: association by literature curation

The formation of a covalent cross-link between or within protein chains. (Gene Ontology, GO_0018149)

Genes (22):
- ABCA7 (ATP binding cassette subfamily A member 7)
- ANXA1 (annexin A1)
- COL3A1 (collagen type III alpha 1 chain)
- CSTA (cystatin A)
- DSPP (dentin sialophosphoprotein)
- EVPL (envoplakin)
- F13A1 (coagulation factor XIII A chain)
- FLG (filaggrin)
- FN1 (fibronectin 1)
- IVL (involucrin)
- KRT1 (keratin 1)
- KRT10 (keratin 10)
- KRT2 (keratin 2)
- LORICRIN (loricrin cornified envelope precursor protein)
- PI3 (peptidase inhibitor 3)
- SPRR1A (small proline rich protein 1A)
- SPRR1B (small proline rich protein 1B)
- SPRR2E (small proline rich protein 2E)
- TGM1 (transglutaminase 1)
- TGM2 (transglutaminase 2)
- TGM3 (transglutaminase 3)
- THBS1 (thrombospondin 1)

Link: http://amigo.geneontology.org/amigo/term/GO:0018149
